GO term: basement membrane disassembly
Species: Rattus norvegicus
Database: Gene Ontology annotations
Description: The controlled breakdown of the basement membrane in the context of a normal process such as imaginal disc eversion.
Identifier: GO:0034769
Parent terms: is a extracellular matrix disassembly; is a basement membrane organization
Aspect: biological process
Evidence codes: IEA electronic annotation; ISO sequence orthology; ISS sequence or structural similarity

Genes annotated directly (3):
- Cma1 (chymase 1): involved in, IEA; ISO
- Ctss (cathepsin S): involved in, ISO
- Hpn (hepsin): involved in, ISS; ISO
